Primary hypomagnesemia with secondary hypocalcemia
Homo sapiens, Orphanet rare diseases and associated genes

Primary hypomagnesemia with secondary hypocalcemia (PHSH) is a form of familial primary hypomagnesemia (FPH), characterized by severe hypomagnesemia and secondary hypocalcemia associated with neurological symptoms, including generalized seizures, tetany and muscle spasms. PHSH may be fatal or may result in chronic irreversible neurological complications.

Identifier: ORPHA:30924
Parent terms: is a Disorder of magnesium transport; is a Genetic renal tubular disease; is a Rare renal tubular disease

Associated genes (1):
- TRPM6 (transient receptor potential cation channel subfamily M member 6): disease-causing germline mutation(s), PMID:12032570 PMID:12032568
